GO0051434 bh3 domain binding
Mus musculus, miEAA, miRWalk GO mature

microRNAs (15):
mmu-miR-15a-5p, mmu-miR-16-5p, mmu-miR-17-5p, mmu-miR-181a-1-3p, mmu-miR-181a-5p, mmu-miR-195a-5p, mmu-miR-210-3p, mmu-miR-30e-5p, mmu-miR-340-5p, mmu-miR-34a-5p, mmu-miR-34c-5p, mmu-miR-425-5p, mmu-miR-449a-5p, mmu-miR-497a-5p, mmu-miR-503-5p
